Organism: Homo sapiens
Source: Enrichr library Virus-Host PPI P-HIPSTer 2020
Set type: human proteins that interact, or are predicted to interact, with a virus or viral protein
Resource: http://phipster.org/

Genes (29):
SRC, BAG3, ICAM1, STAT3, SRPK2, FASLG, FN1, YWHAE, YWHAQ, CDK2, CSNK2A1, YWHAB, LILRB1, STAT1, NPM1, ATM, GRB2, HSPA5, SFN, YWHAG, VCAM1, EP300, PFAS, TRIB3, YWHAZ,
EZR, VARS1, YWHAH, BRCA1

Gene list: Human rhinovirus A66 1D
